hemangioma
Xenopus laevis, Alliance of Genome Resources disease annotations

A cardiovascular organ benign neoplasm that has material basis in endothelial cells that line blood vessels and is characterized by increased number of normal or abnormal vessels filled with blood.

Identifier: DOID:255
Synonyms: angioma; chorangioma; chorangiomas; hemangiomas
Parent terms: is a cell type benign neoplasm; is a cardiovascular organ benign neoplasm; is a Vascular Tissue Neoplasms
Child terms with annotated genes: Cowden syndrome 1 (2); Sturge-Weber syndrome (8); arteriovenous malformation (26); capillary hemangioma (31); skin hemangioma (2); cavernous hemangioma (19); central nervous system hemangioma (19); hemangioblastoma (18)
Evidence codes: IEA electronic annotation

Associated genes (3):
- slc2a1.L (solute carrier family 2 (facilitated glucose transporter), member 1 L homeolog): marker via orthology, IEA based on SLC2A1 (Hsa)
- slc2a1.S (solute carrier family 2 (facilitated glucose transporter), member 1 S homeolog): marker via orthology, IEA based on SLC2A1 (Hsa)
- mmp2.S (matrix metallopeptidase 2 S homeolog): marker via orthology, IEA based on MMP2 (Hsa)

Further genes annotated to more specific terms (70):
ace.L antxr1.L antxr1.S ccm2.L ccm2.S ccn1.L ccn1.S ccnd1.L ccnd1.S cxcr4.L cxcr4.S dll4.L dll4.S eif2ak4.L eng.L eng.S epas1.L epas1.S fgf2.L fgf2.S flt1.L flt1.S flt4.L flt4.S fn1.L
fn1.S glmn.L gnaq.L gnaq.S hey1.L hey1.S hif1a.L hif1a.S il6.L il6.S kdr.L kdr.S krasl.L krasl.S krit1.L map3k22.L map3k22.S map3k3.L map3k3.S mmp3.L mmp9.2.L mmp9.2.S mmp9.S naga.L naga.S
notch4.S pdcd10.L pdcd10.S pik3ca.L pik3ca.S pten.L pten.S ptgis.L rasa1.L rasa1.S rbp4.L rbp4.S slc18a1.L slc18a1.S tek.L tek.S vegfa.L vegfa.S vhl.L vhl.S
